Transcription factor: ARX (aristaless related homeobox)
Species: Homo sapiens
Database: ChEA3 tissue library, cervix
Content: genes co-expressed with the factor in samples of this tissue

Co-expressed genes (300):
URB2, AL356289.1, RPS16P5, RP11-109P14.8, MTOR, URB1, ANKLE1, SCHIP1, CSTPP1, RP11-295B17.6, ARFGAP2, ZSCAN25, GP1BA, UBE2V2P4, NRDE2, ERVW-1, TMC2, HSPA8P3, RBM28, KCNH3, LTO1, AKR1B15, RPL7L1P10, SLC9A5, AC012513.4,
RPL31P52, CBX5, GNAL, CDK5RAP2, TIGD1, PHYKPL, SALL4, RP5-1041C10.3, ZC3H11D, PSMD10P1, ANKLE2, STK33, HMGN1P2, GADL1, GRM2, OGG1, CAND2, MED17, RP11-1H8.4, MED9, MCF2L, SPDYE2B, TANC2, TTC34, PCID2,
PHF19, APOL4, EGR1, PRR3, MAPT, SMLR1, RPTOR, CHRNA1, ERVFRD-1, KRT8P29, KATNAL2, BTBD18, BRD9, MYRF, CYB5R5, RP11-397P13.6, RP11-749H20.3, TRAF2, TRAPPC3L, ZNF587P1, RPL7P21, PALM2AKAP2, SLC12A7, RP11-744K17.8, CCDC169,
HPR, RP3-522J7.5, GGNBP1, KSR1, ZNF8-ERVK3-1, ITPRIP, DDX11L16, ZNF7, OSBPL10, COBL, EMX1, RBM4, COL9A3, SPECC1, NUP155, CHP2, TRIM11, FAM86B3P, RP11-180P8.4, PATE4, PRMT1P1, MTCYBP3, PANK2, SPATA31G1, NUP210L,
RP11-20L24.1, PDE12, TUBB4BP2, RP1-261D10.1, SZT2, TSSK4, GGCX, RP11-613C6.4, GOSR2, TOP3A, AC010522.1, RABL2A, RP11-539G18.1, SAMD11P1, ZKSCAN5, AC004980.7, WDR55, USP48, ZNF445, SLC22A5, RP11-525G12.1, NANOGP1, ZNF814, RP11-139E19.2, RP11-85D18.1,
SFRP5, PDE10A, RP1-224A6.8, RP11-243J16.8, GARIN5B, RP11-392O18.2, RAD1, AC008264.4, HTT, CEP68, AL365181.1, POLR1A, SEC16A, CLK3, VPS53, LRBA, RRP8, ZNF79, HNRNPA3P9, MAP3K14, TRNT1, LHFPL5, GTF3C4, ARHGAP11B, CYCSP2,
BTF3P6, UNC80, MARK2P17, RBM15, RP11-829H16.5, AC018442.1, CTD-2540L5.9, RP11-17E4.1, CTC-571O20.1, RPL7L1P3, RP4-603I14.3, CEP72, REDIC1, TSPAN18, RP11-203I2.2, RP11-690G19.4, SPRYD4, TPPP, XBP1P1, KCTD4, AVL9, SUB1P4, DBIL5P2, AC006077.4, RABL2B,
GABRR1, RP11-46A10.8, OLFM1, RP11-674I16.1, ABHD14A-ACY1, ASCC1, KCNJ12, CNMD, CHTOP, NXNL2, AFG2A, ADGRG1, CPN2, B4GALNT2, CIT, ZPBP2, FBXO15, DNAJB7, POLR2J2, CFAP69, PPP1R26P1, DENND1A, RP11-63K6.1, WWC1, USP13,
TCF7, RPL7AP6, MTO1, TMPRSS9, RP11-365D23.2, NPM1P19, SMNDC1, COLEC11, RP11-378G13.2, RP11-172F4.2, GCN1, MTRNR2L11, PRRC2B, LEAP2, MYORG, RP1-168P16.3, DDX56, RBPMSLP, FOCAD, GSTO2, NSD1, PRSS12, AK3P5, ATP9A, MCL1,
DYNAP, ESRRG, SRD5A1, RP11-807E13.3, PMS2CL, FCRL5, SHC4, PI4K2A, RP11-462D18.2, POMK, LRRC41, SLC7A1, EPB41L4A, CLDN19, ALG1L13P, TMEM190, NIFKP9, PRPF8, TRRAP, STKLD1, RP11-632K20.7, RFWD3, ZNF324B, DIDO1, VMP1,
RGR, SPTAN1, AC073052.1, ITIH1, POLHP1, RP11-745A24.1, CREB3L2, TPST2P1, TMEM120B, RTEL1, RP11-430C7.2, ZNF655, ITM2BP1, DCAF13P2, HTRA4, ACACA, SEBOX, TRPC7, SNX19, PPARGC1B, FARP1, LRRC71, MRRF, TUBB1, ZNF544,
CLN5, ATP6V1G1P4, SLC25A44, TIMM10B, CTD-2010I16.1, NUP188, AGGF1P8, POLR3D, ZBTB35, CPSF4, TMIGD2, POU5F1P4, ST7L, TP53TG5, PTGDR2, FGF13, RP11-484L7.2, PHKG1, CCDC83, TGIF1, SPATA32, HUNK, GABPB1, DDX11L1, TRMT10B
